# Flexion contracture of proximal interphalangeal joint

Organism: Homo sapiens
Source: Enrichr library DisGeNET
Set type: genes associated with a disease
Resource: https://www.disgenet.org

Genes (108):
- ADAMTSL2 (ADAMTS like 2)
- ANTXR2 (ANTXR cell adhesion molecule 2)
- ASXL1 (ASXL transcriptional regulator 1)
- BCOR (BCL6 corepressor)
- CANT1 (calcium activated nucleotidase 1)
- CCN6 (cellular communication network factor 6)
- CDC45 (cell division cycle 45)
- CDC6 (cell division cycle 6)
- CDKL5 (cyclin dependent kinase like 5)
- CDT1 (chromatin licensing and DNA replication factor 1)
- CHRNG (cholinergic receptor nicotinic gamma subunit)
- CHST3 (carbohydrate sulfotransferase 3)
- CLCF1 (cardiotrophin like cytokine factor 1)
- COL12A1 (collagen type XII alpha 1 chain)
- COL17A1 (collagen type XVII alpha 1 chain)
- COL6A1 (collagen type VI alpha 1 chain)
- COL6A2 (collagen type VI alpha 2 chain)
- COL6A3 (collagen type VI alpha 3 chain)
- CRLF1 (cytokine receptor like factor 1)
- CTDP1 (CTD phosphatase 1)
- DHODH (dihydroorotate dehydrogenase (quinone))
- DOK7 (docking protein 7)
- EED (embryonic ectoderm development)
- EFNB1 (ephrin B1)
- EMG1 (EMG1 N1-specific pseudouridine methyltransferase)
- ERCC1 (ERCC excision repair 1, endonuclease non-catalytic subunit)
- ERCC2 (ERCC excision repair 2, TFIIH core complex helicase subunit)
- ERCC5 (ERCC excision repair 5, endonuclease)
- ERCC6 (ERCC excision repair 6, chromatin remodeling factor)
- EZH2 (enhancer of zeste 2 polycomb repressive complex 2 subunit)
- FBN1 (fibrillin 1)
- FBN2 (fibrillin 2)
- FERMT1 (FERM domain containing kindlin 1)
- FGD1 (FYVE, RhoGEF and PH domain containing 1)
- FGFR2 (fibroblast growth factor receptor 2)
- FGFR3 (fibroblast growth factor receptor 3)
- FKTN (fukutin)
- FLNA (filamin A)
- FOXG1 (forkhead box G1)
- GABBR2 (gamma-aminobutyric acid type B receptor subunit 2)
- GABRD (gamma-aminobutyric acid type A receptor subunit delta)
- GDF5 (growth differentiation factor 5)
- GJA1 (gap junction protein alpha 1)
- GMNN (geminin DNA replication inhibitor)
- GPC3 (glypican 3)
- GPC4 (glypican 4)
- HOXD13 (homeobox D13)
- IDUA (alpha-L-iduronidase)
- IGHMBP2 (immunoglobulin mu DNA binding protein 2)
- IKBKG (inhibitor of nuclear factor kappa B kinase regulatory subunit gamma)
- ITGB4 (integrin subunit beta 4)
- KAT6B (lysine acetyltransferase 6B)
- KCNAB2 (potassium voltage-gated channel subfamily A regulatory beta subunit 2)
- KLHL7 (kelch like family member 7)
- L1CAM (L1 cell adhesion molecule)
- LAMA3 (laminin subunit alpha 3)
- LAMB3 (laminin subunit beta 3)
- LAMC2 (laminin subunit gamma 2)
- LIFR (LIF receptor subunit alpha)
- LMBR1 (limb development membrane protein 1)
- MAFB (MAF bZIP transcription factor B)
- MAP3K7 (mitogen-activated protein kinase kinase kinase 7)
- MECP2 (methyl-CpG binding protein 2)
- MEGF10 (multiple EGF like domains 10)
- MUSK (muscle associated receptor tyrosine kinase)
- MYBPC1 (myosin binding protein C1)
- MYH3 (myosin heavy chain 3)
- MYOD1 (myogenic differentiation 1)
- NAA10 (N-alpha-acetyltransferase 10, NatA catalytic subunit)
- NALCN (sodium leak channel, non-selective)
- NOD2 (nucleotide binding oligomerization domain containing 2)
- NOG (noggin)
- NSD1 (nuclear receptor binding SET domain protein 1)
- NTNG1 (netrin G1)
- OCRL (OCRL inositol polyphosphate-5-phosphatase)
- ORC1 (origin recognition complex subunit 1)
- ORC4 (origin recognition complex subunit 4)
- ORC6 (origin recognition complex subunit 6)
- PAX3 (paired box 3)
- PIEZO2 (piezo type mechanosensitive ion channel component 2)
- PORCN (porcupine O-acyltransferase)
- PRDM16 (PR/SET domain 16)
- PSMB8 (proteasome 20S subunit beta 8)
- RAPSN (receptor associated protein of the synapse)
- RERE (arginine-glutamic acid dipeptide repeats)
- SH3PXD2B (SH3 and PX domains 2B)
- SHH (sonic hedgehog signaling molecule)
- SKI (SKI proto-oncogene)
- SLC26A2 (solute carrier family 26 member 2)
- SLC35A3 (solute carrier family 35 member A3)
- SLC39A13 (solute carrier family 39 member 13)
- SMARCAD1 (SNF2 related chromatin remodeling ATPase with DExD box 1)
- SMG9 (SMG9 nonsense mediated mRNA decay factor)
- SRCAP (Snf2 related CREBBP activator protein)
- STXBP1 (syntaxin binding protein 1)
- SUZ12 (SUZ12 polycomb repressive complex 2 subunit)
- TBR1 (T-box brain transcription factor 1)
- TCTN3 (tectonic family member 3)
- TGFBR1 (transforming growth factor beta receptor 1)
- TGFBR2 (transforming growth factor beta receptor 2)
- TMEM70 (transmembrane protein 70)
- TNNI2 (troponin I2, fast skeletal type)
- TNNT3 (troponin T3, fast skeletal type)
- TPM2 (tropomyosin 2)
- TRPS1 (transcriptional repressor GATA binding 1)
- TWIST2 (twist family bHLH transcription factor 2)
- UBA1 (ubiquitin like modifier activating enzyme 1)
- XYLT1 (xylosyltransferase 1)
